# renal artery morphogenesis

Organism: Mus musculus
Source: Gene Ontology annotations
Aspect: biological process
Evidence codes: IEA electronic annotation; IMP mutant phenotype

The process in which the anatomical structure of a renal artery is generated and organized. Renal arteries supply the kidneys with blood.

Genes annotated directly (2):
- Pkd2 (polycystin 2, transient receptor potential cation channel): involved in, IEA
- Nrp1 (neuropilin 1): involved in, IMP PMID:23639442

Identifier: GO:0061441
Parent terms: is a artery morphogenesis; part of kidney vasculature morphogenesis
